Organism: Homo sapiens
Source: ChEA3 tissue library, cervix
Content: genes co-expressed with the factor in samples of this tissue

Co-expressed genes (300):
METTL26, NR2F6, ANKRD13B, ADAMTSL5, UNC119, MLST8, PYCR1, SLC25A39, CLDND2, HYAL2, NAA80, HYAL3, ABCD1, MRPL38, CYBA, PARP3, FBXL16, CBX2, ALG3, CCNO, MAP3K10, TMEM259, ANO8, ADM5, GORASP1,
PCSK4, INO80E, MNX1, SETD1A, NLRX1, B4GALT2, HSD17B1P1, PAQR4, AUP1, KMT5C, STRA13, TEAD4, TRABD, DDA1, ACD, MAP2K7, C19orf73, TMUB1, FBXL15, SOX12, AMH, DCAF15, RP11-5A19.5, PLPPR2, PRRT1,
PGP, TMEM132A, STX10, FAM131C, GRIN1, PRR14, TSEN54, USP21, AGAP3, RNF44, CDR2L, RAB40C, MPV17L2, NSMF, THOP1, NCLN, UBE2O, SSBP4, PNPLA2, ZNF598, SEMA3B, CBS, ATN1, CRTC2, TCAP,
CC2D1A, YIF1B, EMD, CCDC137, EGFL7, EPOP, SAMD10, VKORC1, TJAP1, ST6GALNAC4, PDE6G, ZGLP1, ZNF579, SCAP, ZNF653, DCXR, TMEM115, DECR2, ASIC3, MEF2B, CCER2, PEMT, PTOV1, GALNS, CTU1,
ZNF213, ROGDI, QRICH1, TMEM161A, ABHD14B, FRS3, MED25, C6orf136, PTPN23, MLF2, CDC34, LDHD, TNK1, DNAAF3, TRMT1, UCN, IFRD2, SF3A2, MAP1S, MAPK7, KREMEN2, ICAM5, SLC25A22, ZNF768, CBX8,
AKT1S1, CAMSAP3, LTBR, SELENOO, CSNK1G2, TRIP6, ULK3, ZIC2, UBALD1, NPRL3, PPP1R35, RASSF7, FAM222A, MADCAM1, DAZAP1, FCHO1, DDX54, ZNF628, PELP1, SNRNP70, WBP2, MPG, SLC10A3, SCRN2, MIR1199,
SAMD1, XAB2, GIT1, RNF126, TCEA2, TRIM47, ORAI1, PRR7, DOT1L, C1QTNF12, ATG4D, CDC42EP1, ZNF524, RHOT2, TAFAZZIN, ECE2, PCGF2, GALK1, ZMIZ2, BGLAP, PIH1D1, OGFR, TMEM94, NR1H2, ADAT3,
GATA2, TRAF7, GRIN2D, MATK, LGALS3BP, NFKBIL1, FLYWCH1, IDH3G, ARRDC2, SSR4, PODXL2, DPP7, MRPL4, TRAP1, NMRAL1, UNK, PDXP, BSG, IMPDH1, TEX264, TCF3, RGL3, SOX18, PIERCE1, AXIN1,
ETV2, YIPF2, PWWP2B, RRP9, MBOAT7, FHOD1, BTBD2, HGS, DVL1, IQSEC2, GCAT, ZNRF2P1, RP13-128O4.3, SAC3D1, PACSIN3, DDX41, TIMM13, RTL8A, GDI1, MESP1, EMC6, CRIP1, RIN1, TAB1, FAM167B,
FIZ1, SPACDR, MRPS12, HOXC6, TSR3, REXO1, CPTP, FBRSL1, MCRIP2P1, DNAJA3, SIX5, MIF, TSPAN4, FAM174C, SPSB3, SMIM45, EFNA2, ZMYND19, MMP15, SARS2, BAHCC1, ATG9A, PPAN, KRTAP5-1, IGSF8,
MCAT, CLDN9, ZBTB7B, AC112497.1, ITPKA, GTPBP3, EPOR, LRRC61, IRF2BP1, CASKIN2, PTBP1, DLX4, ACADS, CACTIN, WDR18, RPUSD1, COMTD1, MSLN, POMGNT2, CAPN15, TUFM, SLC2A4RG, RUSF1, CHKB-CPT1B, CRYBB3,
ASPNAT, SCYL1, VSIG10L, RAP1GAP, HOXC9, RAVER1, CALY, SAP25, OTX1, RPAP1, THEM6, SAPCD2, EPS8L2, DHX30, DOK4, GCGR, ATXN7L2, ABCA2, BBLN, ENTREP3, FAM234A, DNAAF5, SSTR5, SLC45A3, DEAF1

Transcription factor: REPIN1 (replication initiator 1)
